Organism: Bos taurus
Source: Gene Ontology annotations
Aspect: biological process
Evidence codes: IEA electronic annotation

Genes annotated directly (1):
- EGLN1 (egl-9 family hypoxia inducible factor 1): involved in, IEA

GO term: negative regulation of hypoxia-inducible factor-1alpha signaling pathway
Any process that stops, prevents or reduces the frequency, rate or extent of hypoxia-inducible factor-1alpha signaling pathway.
Identifier: GO:1902072
Synonyms: down regulation of HIF1alpha pathway; down regulation of hypoxia-inducible factor-1alpha signaling pathway; down regulation of hypoxia-inducible factor-1alpha signalling pathway; down-regulation of HIF1alpha pathway; down-regulation of hypoxia-inducible factor-1alpha signaling pathway; down-regulation of hypoxia-inducible factor-1alpha signalling pathway
Parent terms: is a negative regulation of cellular response to hypoxia; is a regulation of hypoxia-inducible factor-1alpha signaling pathway; is a negative regulation of intracellular signal transduction
Regulates: negatively regulates hypoxia-inducible factor-1alpha signaling pathway
